Spinocerebellar ataxia type 15/16
Homo sapiens, Orphanet rare diseases and associated genes

Spinocerebellar ataxia type 15/16 (SCA15/16) is a rare subtype of type I autosomal dominant cerebellar ataxia (ADCA type I). It is characterized by cerebellar ataxia, tremor and cognitive impairment.

Identifier: ORPHA:98769
Parent terms: is a Autosomal dominant cerebellar ataxia type I

Associated genes (1):
- ITPR1 (inositol 1,4,5-trisphosphate receptor type 1): disease-causing germline mutation(s)
